# hsa-miR-548am

Organism: Homo sapiens
Source: Harmonizome dataset TargetScan Predicted Nonconserved microRNA Targets
Set type: microRNA
Association: target gene-microRNA associations predicted using nonconserved miRNA seed sequences
Measurement: association by computational motif search

Genes (1122):
DLGAP2, SLC17A2, MPHOSPH9, NUP107, SERPINB8, C16orf46, LHX9, NSMCE3, INTS10, PPIH, DMRTA1, FBXL20, CYP24A1, TLR10, HNRNPF, TMEM67, DNAJC19, NANOGNB, ZNRF2, TM7SF3, TCEA1, DAZL, YAF2, ARHGAP45, C4orf51,
NRBP2, MED30, CCL3L1, KCTD3, NUP62CL, TMEM87A, RUMY1, TLDC2, SP1, ADH7, NFU1, RECQL, FOXJ1, USP13, DIMT1, ZNF610, B3GALNT2, MDFIC, PSIP1, HECTD2, CCL3L3, SLC16A7, TM4SF4, NPM3, PUS7L,
ASNSD1, BCAR1, TMPRSS11F, WEE2, PTPRK, NXPE1, GAS1, TVP23C, TVP23B, CCZ1, ANKRD28, KIAA0586, RBM44, CCDC102B, TOR1AIP2, ZNF608, TEX55, HR, ANO5, ITGAE, B3GAT1, DDA1, SOS2, DCP2, RIPPLY3,
STIM2, TSLIG2, KIAA1210, CCDC73, SNX31, WDR44, PRKDC, CNKSR2, GUCY1B1, SMAD6, TXNIP, BMX, LYSMD3, PRPF6, AGR3, PSPC1, AK9, EXOSC9, GABPB1, SLITRK3, ABCD3, CNST, DDX55, DCAF17, SNX14,
SMARCB1, POLR1D, RUMY2, EMC1, RNF139, RUMY4, LEMD3, GPR75-ASB3, PDE4DIP, SGO1, TDRD6, ZNF518A, RSPO3, DCDC2, IRAK3, FAM177A1, ZNF492, DEPDC1B, DNAAF4, GOLGA5, TANC1, RBBP8, PIK3C3, TRHDE, ICE2,
BDP1, L2HGDH, CCDC121, RAI14, BEST4, TXNRD3, PPP2R2B, ASB3, CWC25, GPR37, ZIC2, MDC1, PDE4D, SERPINB7, N4BP2L2, ACTR3B, ANAPC1, DCX, ZNF519, EPOR, KNTC1, PLCL2, EPG5, FBXO43, WBP4,
DENND1B, MAPK6, SNAPC1, WDR5, TMED2, AGGF1, DNMT1, CALHM2, TSLP, CASP12, DNA2, DNAH14, OXGR1, EDNRB, PTPRZ1, MRPL44, BANK1, SUFU, SLC68A1, RIOX2, C5orf15, IFI16, SP100, SLITRK4, TMX2,
COL5A1, NDUFAF7, AGBL3, PIAS2, SCLT1, ALG10, RIOK1, DPH6, SPINT2, KRTAP4-3, CILK1, DHX32, DCHS2, WHAMM, SLC22A3, ABCA5, FBXL17, ABI3BP, COL15A1, UBE2Z, FBLN2, BORCS5, FRA10AC1, CARTPT, LINC02860,
LUC7L3, SBNO1, ACVR1C, LNX1, FUCA2, NKAPL, LRGUK, SRSF8, ZNF326, NEMP1, LSM14A, HDX, ACOT2, SLC35D1, MLLT3, OAS3, PCDHB12, AGK, SUB1, CLGN, FARP1, SLC9A1, ZNF860, ALG10B, STYX,
LAMTOR3, HSPA9, GTF2B, FAM220A, YIPF4, PTCH2, BTG2, BPNT1, SLITRK2, AZIN1, MIR646HG, DPH7, PENK, JARID2, HACE1, CFAP61, PTH2R, ZDHHC21, RASGRP1, ZNF423, ENTPD2, VHL, KLF5, SCFD2, CHFR,
RFX8, UBE2D1, TRDMT1, FNIP1, PDGFRL, AGO2, AK4, ARL6IP5, NUP133, CCNC, SKIC3, HMGB1, KIF18A, ADAM28, SNX16, BMERB1, EFR3A, SNAI2, FAM81A, MAP3K2, REDIC1, MMP20, RPGR, PCGF3, COA5,
ZNF236, CRYL1, GIMAP1, KCNMB2, CROT, ASPH, DLD, MEF2C, DSG3, CCL3, COLGALT1, CRISP1, JRKL, PALM2AKAP2, SIK1, ZNF507, RFT1, SIX6, GGCX, SRR, ERBB2, GPR160, ZNF280D, UNG, HPRT1,
PPIL2, ZNF20, CFTR, PABPC5, SERBP1, PPM1B, ZNF460, VCPIP1, SLC18B1, SMC6, L3MBTL3, DHFR, FMO5, NOC3L, SATB2, ITGAV, VPS13C, ADAM17, ACTN2, CALU, TRIM5, ERO1A, OSTM1, STRA6, SYNPO2,
ROCK2, CTXN3, MAP2, ZNF333, TEX15, SNW1, KIAA0753, KLRG1, CTCFL, RSBN1, ABCG2, ALDH18A1, FBXL5, LY75, TAF2, MMP8, ABCD4, SYNRG, PADI4, POLR1F, VPS37A, BANF1, FAM171B, NUDT21, YEATS4,
ZNF568, RAC1, RNF138, AFF1, NAPG, AOX1, B3GALT2, CRIM1, HENMT1, OSBPL3, ZBTB40, C17orf58, SOX11, SIX4, TENT2, BBS5, LRIT3, IL4, MTFMT, ZFP1, CEP57L1, PGRMC1, LEKR1, PRPF38A, OCLM,
ZNF322P1, BLM, TBC1D32, BZW1, ZNF529, PRRC1, MRTFB, NIN, PHF20L1, CIP2A, FCER1A, SELENOF, PDSS1, PLAC8L1, EAF1, MOB4, BLOC1S6, HIGD2A, IBSP, CDPF1, DLX3, ZNF750, KBTBD4, RAD54B, ZYG11A,
MKNK2, TBX2, CFAP65, PROK2, IL1B, RRH, FCHO2, PROSER2, HSPE1-MOB4, WDR43, CNOT12, ARL4A, ADCY7, RFX3, ZNF678, RELCH, DDX4, ZBTB1, CD86, TXK, SGMS1, POFUT1, ANK3, RRP15, U2SURP,
ACTR6, RUVBL1, PARP12, RPS6KA6, CXCL8, ANKRD10, EML2, MATR3, GPR155, CD163, PLIN2, EXOG, MLLT11, ARV1, WDR37, LCA5, ARF1, TBL1X, FYB1, BNIP5, PDE1A, DMXL2, CBFB, CCDC125, SPDYA,
GSR, GOLPH3, AASDHPPT, C15orf40, FYTTD1, TNPO1, CNOT11, PELI2, PRELID3B, PHF14, HOXA10, PDK1, ENO4, SERPINB1, SPATA13, RTL9, CRHBP, FXR1, SMIM13, RBM24, TSR1, COPS3, TTC14, C2CD4B, SUCNR1,
RANBP3L, ATP6V1E2, TMEM50A, ADAM9, TLL1, KRT222, LAPTM4A, CXCR4, GABRB3, RGS13, ZNF704, SWAP70, DNAJB14, DAZ3, DAZ2, DAZ1, DAZ4, ATP6V0A2, GAL3ST1, HS3ST3A1, DEK, FAM174B, RPIA, ACTR10, WDR76,
ZFP69, MCTP1, UTP11, CSF3R, MMD, LIMS1, DCAF8L1, ATL2, SLCO5A1, FAN1, SQLE, IL33, KLHL20, CEP41, CYP17A1, DCLRE1B, NWD2, CFLAR, DENND4C, FAM216B, LINC02915, ATP8B1, PIGP, G2E3, BHLHE40,
FGFR2, DTX3L, SLC15A2, GPR137B, CDKN2B, IRAK2, TMTC4, PRMT3, ZNF200, SERP1, KDELR3, ABCC5, HNF4G, STAM, ZBTB18, ZNF772, HACD1, EID1, ZNF23, TSPO, COG6, SART3, GJD3, PABPC1L2A, FRY,
PM20D2, IQGAP2, STRN3, FSAF1, ZMYM4, HEY1, ST6GALNAC3, ITGA4, ITGAD, IFT81, SORBS2, ADAM12, SERPINB2, IFT70A, SNRPD1, USP9Y, RIMKLB, CKMT2, DYNLT3, PROS1, BBOX1, SLC4A7, IGSF5, FGFR1OP2, ALKBH8,
ZNF140, DSC2, PROSER1, PLGRKT, KLHL42, JAK2, FTH1, TP53BP2, CERKL, PIK3IP1, RNF111, AKIRIN1, ZNF367, RASGEF1A, B4GALT4, SEC22C, FZD1, LPAR4, SUN2, GSK3B, DUT, NDFIP1, FLCN, CDC14A, PIEZO1,
SOST, DZIP1, RPL31, GRPR, SDK1, PTGS2, IL6R, PKN2, WSB1, ETNK1, ZSCAN23, FBXO8, IMP3, DRAM2, PEX19, TKTL1, OSBPL8, ZNF814, LMAN1, NR3C2, GPR75, S100PBP, MICAL3, ZNF845, ELAVL1,
CCDC81, PEX1, PCDHB15, SLC25A16, ESM1, GUCY1A1, GSS, THOC3, PNPLA4, RBMS3, CLVS1, SHPRH, LIFR, SLC9D1, WDR83OS, HPS3, BTBD1, FAM76A, AGMO, PPA2, THRB, RFPL4B, GATAD1, SCN9A, ZNF33B,
RBAK, PHF21A, FHDC1, KLHL9, RAD51AP1, PNN, TRIM21, MME, DLG3, UBR7, RGPD5, NFXL1, MYNN, ANGPTL5, CKAP2L, CLASP2, KAT2B, EYA1, ANXA2R, FAT4, ST8SIA4, SLC10A4, CCDC71L, NMUR2, TRUB1,
NMNAT1, SMC1B, GCC2, RGPD4, TJP2, HERPUD2, HERPUD1, CYP1B1, HAS3, SLCO4C1, LMBR1, GFI1, CDC42, ARHGAP32, ZNF107, FAM3C, RNF169, PDLIM2, ZNF469, DCAF4L2, NUP50, MN1, RFK, XKRYP7, SPOCK1,
SLCO3A1, TMEM14A, CPPED1, MTRF1L, AKAP5, DZANK1, VPS4B, KLF11, NAGPA, UACA, MRS2, CSF1, ANAPC16, XKRY, XKR6, ZNF607, ANO6, JADE3, LDB1, SEC62, PTPDC1, NHLH2, ADSS2, ADGRL4, EDC3,
KRIT1, GADD45A, DAAM1, CAPZA2, OCIAD2, MTPAP, SLC6A14, RIMS1, DLL1, RAB40B, ATOSA, EREG, KASH5, CLPX, CHAC2, SEC22A, NAP1L1, SSU72, ZNF382, LRRFIP1, PARG, F13A1, FAM227A, PDGFD, PRKAR1A,
ARL4D, GALNT3, MICU3, ACADL, ZNF480, ANKH, SPAG8, STEAP4, ARHGEF26, ABCA1, EIF1AY, LGR4, GTPBP3, CWC15, CR2, ERP44, RGPD6, RGPD8, TRA2A, WASF3, LRRC2, HECTD1, PACS2, CNTNAP3, CDNF,
SLU7, PCDHB2, OSBP, ISM1, TRIM33, SPOCK3, ARAP2, ABCC9, PLEKHG1, FAM153B, TMEM229A, THUMPD1, THUMPD3, AGT, SMARCA5, TMEM236, ZNF639, STXBP3, BTBD8, ARHGEF39, PRR16, ARHGAP18, OSTC, UXS1, ASB9,
VASP, S1PR3, OTOR, BZW2, VGLL3, CTDSPL2, GBP6, BMPR1B, ITGA2, SRD5A2, ZNF304, FUBP1, PCNX1, ATP7B, ADCY9, OSR1, RNGTT, ZNF493, CBLL1, ATP10D, NFKBIZ, RASL11B, MAP4, PTPN21, XG,
PRMT2, HMGCS2, TBC1D19, RPGRIP1L, DACT1, VCF1, KPNA4, UNC119B, AMER2, FUT1, USP37, PURG, TRPM1, SREK1IP1, ST18, SYS1, PGM2, UPF3B, RDH16, CD38, ZFR, ZNF483, OSBPL10, CATSPERT, FBXL4,
MRPL20, DIO1, BIRC2, DDOST, PARP16, GFPT1, HAUS6, TNFAIP3, SEMA5A, ZNF233, TNFSF10, SEC61B, HEXIM1, SLC16A6, ALS2, WTAP, CRISP2, ANKRD22, EMSY, KIAA1586, PLEK, AKAP7, KLHL32, IL36B, GTF3C3,
RAB4A, MAGEB1, UTP23, LYSMD2, ARHGAP6, TVP23A, B4GALT6, SMCHD1, SLC45A2, CEMIP2, TCF24, IDS, NFATC3, PPM1K, CREBRF, PTN, ERCC6L2, TNPO3, ZNF680, TTC7A, TYW3, SCP2, ARMC2, C3orf38, FKBP5,
GIPC2, COL14A1, INPP4A, SPART, FOXF1, USP9X, KCTD16, LSM8, RYK, ZNF33A, SLC31A2, MRI1, CHSY1, SOD2, TNFRSF21, UGT8, ZNF626, TBC1D14, OTUD7B, LHFPL3, C2orf15, PLA2R1, ZNF706, PWWP2A, CCDC3,
CLEC7A, KRT12, AK2, ROM1, NUF2, TFAM, BNIP3L, CCNY, LARP1B, DNAJB7, CD109, SLC25A21, DGKB, IKZF2, CREB1, ADH5, HYDIN, ZNF552, SLC30A8, EFNA1, PAX3, GAN, ZNF587B, LHFPL6, BNIP2,
ARHGEF3, SLC5A7, PRTFDC1, RCOR3, KHDRBS3, TARS1, ZNF322, SRI, GOSR1, STAR, AGA, UBLCP1, ZNF577, ARID4A, ZNF25, ADPRH, ARFIP1, GDF6, USP47, GTF2IRD2, GORAB, RALGAPB, PHACTR2, SRD5A1, DKK1,
G3BP1, FANCC, UBA5, DCTN6, IGSF9, PMAIP1, SPATA9, RELA, SORCS1, LMOD2, OGT, TMEM50B, SCD, TBC1D13, ELP1, RB1, BTNL9, KLHL4, C8orf58, IMPACT, GABRP, ZKSCAN2, ARL15, SMG1, WARS2,
GTPBP10, RIOK2, FOCAD, SP4, EVI5, BMP3, MTNAP1, LRRC66, SUSD5, HYCC1, MDM2, BCHE, TPM3, ZNF615, B3GALT1, LCOR, SLC5A12, FHL5, MYEF2, MED13, ARHGAP39, SGPP1, IL5RA, TTC39B, THAP2,
EGFL8, ADAMTS3, DOP1A, NFE2L2, RYR3, PLPPR4, GTF2H2C_2, BCAP29, CAPN14, RPS16, WDR33, RIMOC1, DRC4, PRKCI, CAPRIN1, SLC9A9, FAM217B, PBRM1, LRRC70, CNTN3, DUSP18, DDX31, GPSM1, CYB5D1, MFSD1,
DOK6, CHUK, ADGRG7, BCCIP, EIF4B, BEX5, ABI1, N4BP2L1, PABIR2, TRIM2, HOXA4, FCRL2, KCNV1, MAP6, AVIL, PCDH15, FOS, WDR3, PARD3, HTR1F, TMEM209, KRAS, KLHL5, MORC4, DDX6,
PARP1, ISX, IFT54, MMACHC, ERAP1, EPPK1, POLI, ZNF644, SESN1, GRM3, SETD6, FAM161A, ITPRIPL2, LYPLA1, RNF114, CMTR2, KLHL28, ZBTB39, HMGN1, SAXO6, COX10, TMEM71, USP53, OTUD6B, TES,
TIAM2, ATG12, TCHP, SLC26A7, ZCCHC7, RBM11, SOX6, RIT1, TMEM144, ELAC1, IRF4, TARS3, SCYL2, STIL, ZNF24, ZNF682, TBC1D9, TNFSF8, USP48, CLDN11, DPY19L4, BTBD7

Link: http://www.targetscan.org/cgi-bin/targetscan/vert_70/targetscan.cgi?mirg=hsa-miR-548am
